Organism: Homo sapiens
Source: Harmonizome dataset TISSUES Text-mining Tissue Protein Expression Evidence Scores
Set type: tissue
Association: protein-tissue associations from automated text-mining of biomedical literature
Measurement: association by text-mining

Genes (674):
MBP, OLIG2, CNP, GALC, MAG, PLP1, MOG, OLIG1, GFAP, NES, RTN4, SOX10, NKX2-2, FGF2, OMG, RTN4R, QKI, GJC2, ASPA, TPPP, RBFOX3, CLDN11, CNTF, PDGFRA, SHH,
LINGO1, GJB1, TNR, CA2, GAL3ST1, GJC3, FYN, CNTNAP1, NRG1, ASCL1, CASP3, GLUL, AIF1, HNRNPA2B1, MOBP, MAP2, TF, NTF3, UGT8, BDNF, IGF1, OPALIN, MYT1, DCX, MAPT,
GPR17, NGF, CRYAB, MAL, ABCA2, CSPG4, TNF, NFASC, ARSA, GJA1, NCAM1, SOX2, ERMN, ENO2, SLC1A2, NKX6-2, PTPRZ1, EDA, FGF1, GJB6, NOG, FTL, FTH1, SLC1A3, HES5,
ID4, S1PR5, NOTCH1, HNRNPDL, B3GAT1, NGFR, SYP, NTN1, FN1, DNTT, TNC, PAX6, CKAP2, HNRNPC, GJD2, MARCHF7, AKT1, SOX1, ERBB4, GRIA4, NCAN, SOX8, BMP4, FABP7, CREB1,
AQP4, ID2, FGFR1, RANGRF, KCNA2, PROM1, BEX3, MBTPS1, MAP1B, PLLP, OLIG3, IL1B, BCAN, GLB1, SEMA4D, BEAN1, CD68, ERBB3, ENPP2, TNFRSF19, CD4, HDAC9, HLA-B, S100B, VCAN,
NEUROG2, TUBG1, SEMA3A, SEMA6A, RAB40A, RAB31, FGFR2, JUN, BAX, MPZ, TH, MAP4, TFRC, TP53, JAG1, GJC1, GDNF, PCNA, DOP1A, TSPAN2, FGFR3, IFNB1, APOD, CDK5, SMPD2,
PMP22, SOX9, APP, GRIK4, RICTOR, TNFRSF1A, TRNAU1AP, DDX54, CHAT, MXD4, KCNJ10, HNRNPF, EMG1, NF1, CDK2, SIRT2, MAL2, POU3F1, CXCR2, CDKN1B, ABCA8, NTF4, SOD2, SOX6, GAP43,
PLAU, GAS6, MRAP, CNTN1, ABCD1, MYT1L, DES, HMOX1, PLXNA4, KLK6, DPYSL4, TCF7L2, ZBTB45, C5, PTGDS, PTPN11, GSTA4, CD44, GJB2, BCL2L1, TGFB1, P2RX7, S1PR1, TUBA1A, GSTA3,
MTOR, GSTA2, FA2H, IMPA2, RTN4RL2, GSTA1, HTATIP2, CLDND1, NEFH, HDAC2, CALB1, HDAC1, POU3F3, BMP2, CASP8, DPYSL2, CXCL1, FUT4, TYROBP, DGKI, CARD17P, ATRN, SRY, PDGFB, RAB40B,
MAPK8, RTN4RL1, HSPA4, ABCD3, DPYSL3, NEUROG1, IL6, HSPA8, INS, FOS, S1PR3, EIF2B5, GRIA1, DLX1, NEFL, CCND1, STAT3, PLXNB3, NEFM, MYRF, PARP1, AXL, CNR1, ABCD2, PTPRD,
PSEN1, PTPN12, PRPF39, GRIA2, EIF2AK3, SUSD4, GAD1, SOX17, REST, PRF1, ATAD3B, TNFRSF1B, DDR1, HMGCS1, THY1, EFNB3, NDRG1, ITGAM, FASLG, RTN1, ADORA2A, DPYSL5, RTN2, LAMA2, PSPN,
GSN, HSPD1, TCF7, SOX13, CKB, GRIK1, UNC5A, ANK3, TMSB4X, SYNJ1, CXCL12, EIF2B2, EIF2S1, RAB40C, CDKN1C, PPARG, YY1, NDUFB11, SULF1, SMPD1, PVALB, SLC8A2, IRF1, CAT, CXCL10,
KLHL2, IL36B, LIFR, CALB2, MAP6, GAMT, LTA, POU3F4, HNRNPA1, RAB3A, ZNF24, RAC3, ELOVL7, LYN, RAC1, HOXA2, CASP9, SRC, NFIA, PPARD, GALR2, PACRG, EGFR, HIF1A, GALNT13,
TUB, SEBOX, NSFL1C, LAMB2, PTEN, RAB35, SEMA6D, SLC25A12, SLC25A20, DAB1, DUSP15, DGKA, SOX11, ARHGAP35, BLOC1S3, GRM3, FNIP2, ADGRA1, NRTN, NEUROD1, CTSA, GAD2, NANOG, TNFSF10, AIFM1,
CNTN2, GRIN3A, GLI1, HEPH, ALDH1L1, KCNA1, S1PR4, STAT1, TLR4, VAMP3, CA4, TSPO, BLOC1S5, HOXD1, SNX6, MICAL1, ERBB2, IL2, NFIC, HDAC6, NFIX, MED31, PDGFA, DISC1, CCND2,
SOX5, YKT6, RYK, CYTL1, TLR2, MC1R, GBP1, TAMALIN, CALM1, AFM, CALM3, CALM2, PTN, PPARA, TCF19, TJP1, NKX2-1, CADM3, SEMA3F, SOX4, DCC, STK40, P2RY10, PRDX4, SLC44A2,
MARCKS, HSP90B1, PIP4K2A, SPRR1A, DICER1, HEPACAM, ALG9, SQSTM1, IGFBP6, HSP90AB1, BYSL, TCF4, TICAM2, HBEGF, CD46, RGCC, MMP9, IFITM3, SQOR, GALR1, TMPRSS5, RTN3, TALDO1, HSP90AA1, PRNP,
PTPRS, CD9, PLA2G10, ADAM12, NT5E, SLC11A2, XBP1, WDR1, PTGS2, PIK3C3, LHX6, MAST3, PNISR, SPOCK1, FOXJ3, MPDZ, FGF16, SDC3, OVCA2, UHMK1, PPM1H, RBPJ, POU3F2, DCHS1, PRX,
SCAF11, ACAP2, PLXNA2, RNF135, RELN, NEUROD4, ANOS1, INA, GALNT15, ATF4, PTCH1, ARSD, BMP7, GRM5, VPS54, TBC1D10A, KLF11, IGFBP1, GRIN2C, CTDSP1, PPP1R15A, PDE4A, SNCB, MAPK1, MIB1,
G3BP2, DNAH8, ITM2B, KCNA4, EPOR, CCL2, BCS1L, KLF10, IGF1R, CDH2, CTTNBP2, MET, TXNRD2, SRI, MMP12, GPX1, NRG3, APOE, PPP2R2C, MECP2, ATOH8, ARSL, WNT3A, GRN, GRIK5,
CASR, TNFRSF21, SOCS1, SKOR2, CDK4, EMX1, TAP1, POLR3A, MAPK3, XIAP, CD200R1, NRG2, SIN3B, CDKN1A, SGK1, ENPP6, DECR1, HSF5, SDF2, NTN3, SERPINA3, JAK2, LSM10, CDC42, DAG1,
ISL1, HSD3B1, LDLR, EPB41L2, NR3C1, CDH20, SMO, CD34, RBFOX1, ZFYVE27, KLF4, PEBP1, FOXJ1, RD3, NRP1, FOXG1, KLK8, FGF8, PDE12, SYNE3, ESR1, FGF9, GPX5, MGAT5B, ZFYVE9,
NPC1, CHMP3, YBX3, CNTN6, HMGB1, ENTPD5, MAPK14, GPX4, SEMA4F, PDGFRB, ERVW-1, PLA2G2A, TCF12, ACOX1, OPRM1, VLDLR, HDAC11, TLR3, STMN2, KCNH1, TCF3, GPR65, TMEM106B, RCOR1, KLHL1,
SYN1, PTPRG, BNIP3L, STX6, LILRA6, SP1, KIF1B, PI3, NDUFAB1, DHRS9, EZH2, KCNJ16, SNCA, NUP107, ZNF185, RAB3C, NDUFB9, SIGLEC10, GDI2, TNFRSF14, RAB3B, HLA-DQB3, NECTIN1, STAB2, FZD1,
RAP2B, RAB1B, SAR1A, ARF3, SFRP1, PDIA3, DLG1, WNT1, CCND3, EPB41, CXCL5, AGER, CDSN, ATIC, COX8A, LGALS1, PLXNC1, CD55, BEX2, RAB11A, BEX1, ATAD3A, CSE1L, MMP14, MIR137,
SLC23A1, NOS2, SWAP70, CP, ACSS2, IDH1, SLC1A1, CXCL3, ABHD14A, MTDH, ADAMTS3, ADAMTS1, FXN, IDH2, ADAMTS5, SMUG1, ITGB8, ITGB6, AGO2, ADAMTS4, SRSF1, ITGB7, FDX1, FLT3, EHHADH,
ITGB4, MAP2K1, FECH, TBXA2R, CNTN5, CR1, CALCA, ANPEP, ACO2, PAK1, GSTT4, GSTT1, TAC1, ACTB, TNS1, ACTG1, IL3, CXCL2, EDNRB, ANXA1, CDKN2A, LGALS3, TIMP3, ITGB2

Set: oligodendrocyte
One of the cells comprising the oligodendroglia. (BRENDA Tissue and Enzyme Source Ontology, BTO_0000962)
